Organism: Rattus norvegicus
Source: Rat Genome Database, Mammalian Phenotype annotations

Genes whose perturbation gives this phenotype (1):
- Lrrk2 (leucine-rich repeat kinase 2): PMID:23799078

Phenotype: hypersecretion of adrenocorticotropin
increased release of this pituitary hormone from the pituitary gland that stimulates the secretion of adrenal cortical steroids and induces growth of the adrenal cortex
Identifier: MP:0001747
Synonyms: hypersecretion of ACTH
Parent terms: is a hyperpituitarism
